NONMMUG020553
Mus musculus, miEAA, NPInter mature

microRNAs (3):
- mmu-miR-1197-3p
- mmu-miR-342-3p
- mmu-miR-5129-3p
